# nemaline myopathy 10

Organism: Homo sapiens
Source: Rat Genome Database disease ontology annotations
Evidence codes: IAGP association of genotype and phenotype; ISS sequence or structural similarity

A nemaline myopathy characterized by early-onset generalized muscle weakness and hypotonia with respiratory insufficiency and feeding difficulties that has material basis in homozygous or compound heterozygous mutation in the LMOD3 gene on chromosome 3p14.

Genes annotated directly (1):
- LMOD3 (leiomodin 3): IAGP from ClinVar; IAGP from OMIM; IAGP from ClinVar PMID:17576681; 5 more

Identifier: DOID:0110931
Synonyms: congenital myopathy 10; LMOD3-RELATED CONDITION; NEM10
Parent terms: is a autosomal recessive disease; is a nemaline myopathy
